Organism: Homo sapiens
Source: Harmonizome dataset Pathway Commons Protein-Protein Interactions
Set type: interacting protein
Association: protein-protein associations from low-throughput or high-throughput protein-protein interaction data
Measurement: association by data aggregation

Genes (39):
FOS, LGALS13, JUNB, FOSL1, LGR4, NFE2L1, KRTAP5-9, PRKAR2B, ATF4, CEBPB, HNF4A, ATF7, PRKACA, SUMO1, UBC, PRKACB, BATF, CEBPG, PRKAR1B, FOSB, ATF3, CEBPA, BATF3, CEBPE, PRKACG,
JUND, BACH2, PRKAR1A, NFE2, PRKAR2A, JUN, MAFK, CREBZF, CREB3, MAFG, DDIT3, ATF2, FOSL2, BACH1

Set: CREB5
cAMP responsive element binding protein 5. The product of this gene belongs to the CRE (cAMP response element)-binding protein family. Members of this family contain zinc-finger and bZIP DNA-binding domains. The encoded protein specifically binds to CRE as a homodimer or a heterodimer with c-Jun or CRE-BP1, and functions as a CRE-dependent trans-activator. Alternatively spliced transcript variants encoding different isoforms have been identified. [provided by RefSeq, Jul 2008] (NCBI Entrez Gene Database, 9586)
Link: http://www.ncbi.nlm.nih.gov/gene/9586
